diacylglycerol cholinephosphotransferase activity
Caenorhabditis elegans, Gene Ontology annotations

Catalysis of the reaction: CDP-choline + 1,2-diacylglycerol = CMP + a phosphatidylcholine.

Identifier: GO:0004142
Parent terms: is a CDP-alcohol phosphatidyltransferase activity
Aspect: molecular function
Evidence codes: IBA biological aspect of ancestor; IEA electronic annotation

Genes annotated directly (2):
- cept-1 (diacylglycerol cholinephosphotransferase): enables, IEA; IBA
- cept-2 (diacylglycerol cholinephosphotransferase): enables, IEA; IBA
